# PSPC1

Organism: Homo sapiens
Source: Harmonizome dataset NURSA Protein-Protein Interactions
Set type: interacting protein
Association: protein-protein associations by co-occurrence of proteins in complexes recovered using IP-MS
Measurement: protein complex by immuno-precipitation followed by mass spectrometry

paraspeckle component 1. This gene encodes a nucleolar protein that localizes to punctate subnuclear structures that occur close to splicing speckles, known as paraspeckles. These paraspeckles are composed of RNA-protein structures that include a non-coding RNA, NEAT1/Men epsilon/beta, and the Drosophila Behavior Human Splicing family of proteins, which include the product of this gene and the P54NRB/NONO and PSF/SFPQ proteins. Paraspeckles may function in the control of gene expression via an RNA nuclear retention mechanism. The protein encoded by this gene is found in paraspeckles in transcriptionally active cells, but it localizes to unique cap structures at the nucleolar periphery when RNA polymerase II transcription is inhibited, or during telophase. Alternative splicing of this gene results in multiple transcript variants. A related pseudogene, which is also located on chromosome 13, has been identified. [provided by RefSeq, Aug 2011] (NCBI Entrez Gene Database, 55269)

Genes (2):
- GTF2H4 (general transcription factor IIH subunit 4)
- GTF2H3 (general transcription factor IIH subunit 3)

Link: http://www.ncbi.nlm.nih.gov/gene/55269
